Organism: Arabidopsis thaliana
Source: Gene Ontology annotations
Aspect: biological process
Evidence codes: IDA direct assay

Genes annotated directly (2):
- ALDH10A8 (aldehyde dehydrogenase 10A8): involved in, IDA PMID:26169197
- ALDH10A9 (aldehyde dehydrogenase 10A9): involved in, IDA PMID:26169197

GO term: glycine betaine biosynthetic process
The chemical reactions and pathways resulting in the formation of glycine betaine, N-trimethylglycine.
Identifier: GO:0031456
Synonyms: glycine betaine anabolism; glycine betaine biosynthesis; glycine betaine formation; glycine betaine synthesis; N-trimethylglycine biosynthesis; N-trimethylglycine biosynthetic process
Parent terms: is a amino-acid betaine biosynthetic process
